# actin filament-based movement

Organism: Caenorhabditis elegans
Source: Gene Ontology annotations
Aspect: biological process
Evidence codes: IBA biological aspect of ancestor

Movement of organelles or other particles along actin filaments, or sliding of actin filaments past each other, mediated by motor proteins.

Genes annotated directly: involved in, IBA (4):
- hum-5 (Unconventional myosin-Id)
- hum-6 (Unconventional myosin heavy chain 6)
- hum-8 (Myosin motor domain-containing protein)
- spe-15 (Myosin VI cargo binding domain-containing protein;Myosin motor domain-containing protein)

Further genes annotated to more specific terms (6):
nud-2, hmr-1, jnk-1, mrck-1, hum-7, lis-1

Identifier: GO:0030048
Parent terms: is a actin filament-based process
Child terms with annotated genes: vesicle transport along actin filament (1); nuclear migration along microfilament (2); actin-mediated cell contraction (3)
